resistance to chemicals: increased (ethylene glycol bis(2-aminoethyl)tetraacetic acid)
Saccharomyces cerevisiae S288C, Saccharomyces Genome Database phenotype annotations

Parent terms: is a resistance to chemicals: increased

Genes whose perturbation gives this phenotype (9):
- BIM1 (microtubule-binding protein BIM1): reduction of function, systematic mutation set PMID:34663920
- CHD1 (chromatin-remodeling ATPase CHD1): reduction of function, systematic mutation set PMID:34663920
- CHO1 (CDP-diacylglycerol-serine O-phosphatidyltransferase): reduction of function, systematic mutation set PMID:34663920
- HOG1 (mitogen-activated protein kinase HOG1): reduction of function, systematic mutation set PMID:34663920
- INO1 (inositol-3-phosphate synthase INO1): reduction of function, systematic mutation set PMID:34663920
- QDR2 (cation transporter): null, classical genetics PMID:23106982
- RPA49 (DNA-directed RNA polymerase I subunit RPA49): reduction of function, systematic mutation set PMID:34663920
- RPB2 (DNA-directed RNA polymerase II core subunit RPB2): reduction of function, systematic mutation set PMID:34663920
- RPS14A (40S ribosomal protein uS11 RPS14A): reduction of function, systematic mutation set PMID:34663920
